Organism: Mus musculus
Source: miEAA, miRTarBase mature

microRNAs (6):
mmu-miR-292a-5p, mmu-miR-342-3p, mmu-miR-377-3p, mmu-miR-290a-5p, mmu-miR-344g-3p, mmu-miR-484

microRNA set: Plekhg1
